Apelin signaling pathway
Homo sapiens, miEAA, KEGG mature

microRNAs (1606):
hsa-miR-490-3p, hsa-miR-8076, hsa-miR-22-3p, hsa-miR-423-5p, hsa-miR-302a-3p, hsa-miR-335-3p, hsa-miR-4324, hsa-miR-4254, hsa-miR-615-5p, hsa-let-7g-5p, hsa-miR-1290, hsa-miR-933, hsa-miR-526b-5p, hsa-miR-6864-3p, hsa-miR-634, hsa-miR-27a-3p, hsa-miR-362-5p, hsa-miR-548c-3p, hsa-miR-372-3p, hsa-miR-4653-5p, hsa-miR-4679, hsa-miR-5579-3p, hsa-miR-302e, hsa-miR-3192-5p, hsa-miR-671-5p,
hsa-miR-4533, hsa-miR-4771, hsa-miR-526a-5p, hsa-miR-320b, hsa-miR-942-3p, hsa-miR-6831-5p, hsa-miR-766-5p, hsa-miR-2113, hsa-miR-30e-5p, hsa-miR-4715-3p, hsa-miR-873-5p, hsa-miR-3120-3p, hsa-miR-4296, hsa-miR-659-3p, hsa-miR-144-3p, hsa-miR-6086, hsa-miR-30c-5p, hsa-miR-2054, hsa-miR-377-3p, hsa-miR-3678-3p, hsa-miR-1301-3p, hsa-miR-4695-3p, hsa-miR-6866-3p, hsa-miR-6764-5p, hsa-miR-4714-5p,
hsa-miR-548d-5p, hsa-miR-5007-5p, hsa-miR-208a-5p, hsa-miR-139-5p, hsa-miR-15a-3p, hsa-miR-6885-3p, hsa-miR-33b-3p, hsa-miR-133b, hsa-miR-4784, hsa-miR-6799-5p, hsa-miR-548g-5p, hsa-miR-30b-5p, hsa-miR-20a-5p, hsa-miR-204-5p, hsa-miR-4724-5p, hsa-miR-3934-5p, hsa-miR-7155-5p, hsa-miR-580-3p, hsa-let-7g-3p, hsa-miR-130a-3p, hsa-miR-6503-3p, hsa-miR-4756-3p, hsa-miR-3166, hsa-miR-6810-3p, hsa-miR-6772-5p,
hsa-miR-7856-5p, hsa-miR-3914, hsa-miR-191-5p, hsa-miR-4651, hsa-miR-542-3p, hsa-miR-1321, hsa-miR-1288-5p, hsa-miR-490-5p, hsa-miR-153-5p, hsa-miR-21-5p, hsa-miR-3145-3p, hsa-miR-1234-3p, hsa-miR-625-5p, hsa-miR-5579-5p, hsa-miR-4438, hsa-miR-6510-5p, hsa-miR-633, hsa-miR-214-5p, hsa-miR-30d-3p, hsa-miR-4686, hsa-miR-6081, hsa-miR-3925-5p, hsa-miR-4659a-5p, hsa-miR-4757-5p, hsa-miR-6133,
hsa-miR-4801, hsa-miR-27b-3p, hsa-miR-520g-5p, hsa-miR-612, hsa-miR-103a-3p, hsa-miR-4733-3p, hsa-miR-503-5p, hsa-miR-1324, hsa-miR-340-5p, hsa-miR-7160-3p, hsa-miR-1265, hsa-miR-4539, hsa-miR-6085, hsa-miR-6812-3p, hsa-miR-7848-3p, hsa-miR-579-3p, hsa-miR-557, hsa-miR-4770, hsa-miR-6516-3p, hsa-miR-2392, hsa-let-7f-1-3p, hsa-miR-3661, hsa-miR-425-5p, hsa-miR-548ar-3p, hsa-miR-767-5p,
hsa-miR-6883-5p, hsa-miR-3152-3p, hsa-miR-455-5p, hsa-miR-615-3p, hsa-miR-655-3p, hsa-miR-4803, hsa-miR-5701, hsa-miR-4428, hsa-miR-6813-5p, hsa-miR-513c-5p, hsa-miR-561-3p, hsa-miR-6841-3p, hsa-miR-519a-3p, hsa-miR-7109-3p, hsa-miR-3064-3p, hsa-miR-3184-5p, hsa-miR-224-3p, hsa-miR-501-3p, hsa-miR-150-5p, hsa-miR-1224-5p, hsa-miR-1227-3p, hsa-miR-1827, hsa-miR-140-5p, hsa-miR-3123, hsa-miR-6787-5p,
hsa-miR-522-5p, hsa-miR-4524a-3p, hsa-miR-6083, hsa-miR-145-3p, hsa-miR-551b-5p, hsa-miR-5699-3p, hsa-miR-548ap-3p, hsa-miR-219b-3p, hsa-miR-5571-5p, hsa-miR-4712-3p, hsa-miR-619-3p, hsa-miR-548i, hsa-miR-523-5p, hsa-miR-1307-3p, hsa-miR-4768-3p, hsa-miR-760, hsa-miR-101-3p, hsa-miR-7156-3p, hsa-miR-548ay-5p, hsa-miR-378d, hsa-miR-8082, hsa-miR-4536-5p, hsa-miR-4717-5p, hsa-miR-708-3p, hsa-miR-548f-3p,
hsa-miR-5088-3p, hsa-miR-141-3p, hsa-miR-331-3p, hsa-miR-330-3p, hsa-miR-520f-3p, hsa-miR-598-3p, hsa-miR-888-5p, hsa-miR-4653-3p, hsa-miR-4713-5p, hsa-miR-548e-5p, hsa-miR-195-3p, hsa-miR-3155a, hsa-miR-7158-3p, hsa-miR-5003-3p, hsa-miR-588, hsa-miR-556-5p, hsa-miR-186-3p, hsa-miR-6879-3p, hsa-miR-520b-3p, hsa-miR-6894-5p, hsa-miR-578, hsa-miR-4301, hsa-miR-1197, hsa-miR-6818-3p, hsa-miR-548am-3p,
hsa-miR-144-5p, hsa-miR-3155b, hsa-miR-196b-5p, hsa-miR-147a, hsa-miR-2467-5p, hsa-miR-4499, hsa-miR-7844-5p, hsa-miR-663a, hsa-miR-5047, hsa-miR-6808-3p, hsa-miR-6716-5p, hsa-miR-758-5p, hsa-miR-675-5p, hsa-miR-193b-5p, hsa-miR-141-5p, hsa-miR-744-3p, hsa-miR-371a-5p, hsa-miR-7-5p, hsa-miR-324-3p, hsa-miR-1276, hsa-miR-4291, hsa-miR-335-5p, hsa-miR-4804-3p, hsa-miR-5696, hsa-miR-19a-3p,
hsa-miR-18a-5p, hsa-miR-6853-5p, hsa-miR-3928-3p, hsa-miR-6824-3p, hsa-miR-106a-5p, hsa-miR-3658, hsa-miR-586, hsa-miR-4252, hsa-miR-3689b-3p, hsa-miR-4530, hsa-miR-3065-3p, hsa-miR-519d-3p, hsa-miR-3692-5p, hsa-miR-5006-3p, hsa-miR-4751, hsa-miR-92a-2-5p, hsa-miR-1257, hsa-miR-5693, hsa-miR-4667-5p, hsa-miR-8085, hsa-miR-154-3p, hsa-miR-6763-5p, hsa-miR-4280, hsa-miR-5196-3p, hsa-miR-6761-5p,
hsa-miR-4740-5p, hsa-miR-122-5p, hsa-miR-6729-5p, hsa-miR-7-1-3p, hsa-miR-1275, hsa-miR-4699-5p, hsa-miR-376b-3p, hsa-miR-590-5p, hsa-miR-637, hsa-miR-4697-5p, hsa-miR-1253, hsa-miR-6514-3p, hsa-miR-8073, hsa-miR-3978, hsa-miR-520c-3p, hsa-miR-7704, hsa-miR-5194, hsa-miR-6801-3p, hsa-miR-5589-5p, hsa-miR-5591-3p, hsa-miR-369-3p, hsa-miR-616-3p, hsa-miR-5581-3p, hsa-miR-4756-5p, hsa-miR-4432,
hsa-miR-4725-3p, hsa-miR-5587-5p, hsa-miR-1262, hsa-miR-1245b-3p, hsa-miR-2277-3p, hsa-miR-619-5p, hsa-miR-338-5p, hsa-miR-216a-5p, hsa-miR-608, hsa-miR-6859-3p, hsa-miR-1237-5p, hsa-miR-409-5p, hsa-miR-4633-3p, hsa-miR-1226-3p, hsa-miR-424-5p, hsa-miR-3678-5p, hsa-miR-4265, hsa-miR-6885-5p, hsa-miR-595, hsa-miR-4295, hsa-miR-3671, hsa-miR-212-5p, hsa-miR-4662a-5p, hsa-miR-202-5p, hsa-miR-449b-5p,
hsa-miR-6128, hsa-miR-184, hsa-miR-6506-5p, hsa-miR-4726-3p, hsa-miR-3940-5p, hsa-miR-10a-5p, hsa-miR-942-5p, hsa-miR-6751-3p, hsa-miR-3136-3p, hsa-miR-18b-5p, hsa-miR-4660, hsa-miR-501-5p, hsa-miR-4298, hsa-miR-769-5p, hsa-miR-4638-5p, hsa-miR-3127-3p, hsa-miR-642a-5p, hsa-miR-625-3p, hsa-miR-548l, hsa-miR-559, hsa-miR-548k, hsa-miR-4472, hsa-miR-4684-3p, hsa-miR-96-5p, hsa-miR-3620-3p,
hsa-miR-3668, hsa-miR-4761-5p, hsa-miR-651-5p, hsa-miR-3614-3p, hsa-miR-550a-3-5p, hsa-miR-3922-5p, hsa-miR-3660, hsa-miR-6730-5p, hsa-miR-892b, hsa-miR-4435, hsa-miR-584-5p, hsa-miR-92a-1-5p, hsa-miR-6869-3p, hsa-miR-6747-3p, hsa-miR-6500-3p, hsa-miR-3686, hsa-miR-6825-5p, hsa-miR-6857-5p, hsa-miR-4769-3p, hsa-miR-200a-3p, hsa-miR-7854-3p, hsa-miR-548o-5p, hsa-miR-6870-5p, hsa-miR-6501-3p, hsa-miR-3140-3p,
hsa-miR-4477b, hsa-miR-190b-5p, hsa-miR-589-5p, hsa-miR-6848-3p, hsa-miR-1271-3p, hsa-miR-384, hsa-miR-95-5p, hsa-miR-148a-5p, hsa-miR-4675, hsa-miR-6773-3p, hsa-miR-4710, hsa-miR-99a-5p, hsa-miR-210-3p, hsa-miR-510-5p, hsa-miR-665, hsa-miR-3679-5p, hsa-miR-6819-3p, hsa-miR-3157-3p, hsa-miR-216a-3p, hsa-miR-1206, hsa-miR-151a-5p, hsa-miR-5584-5p, hsa-miR-1295b-5p, hsa-miR-214-3p, hsa-miR-6794-3p,
hsa-miR-4311, hsa-miR-148b-3p, hsa-miR-4708-5p, hsa-miR-5582-3p, hsa-miR-510-3p, hsa-miR-603, hsa-miR-6867-5p, hsa-miR-3692-3p, hsa-miR-411-3p, hsa-miR-23b-3p, hsa-miR-190a-3p, hsa-miR-4709-3p, hsa-miR-3163, hsa-miR-1249-5p, hsa-miR-652-3p, hsa-miR-548am-5p, hsa-miR-3622a-3p, hsa-let-7e-5p, hsa-miR-548b-5p, hsa-miR-7160-5p, hsa-miR-5192, hsa-miR-124-3p, hsa-miR-24-3p, hsa-miR-4766-5p, hsa-miR-1260a,
hsa-miR-3913-5p, hsa-miR-93-5p, hsa-miR-5687, hsa-miR-383-5p, hsa-miR-3612, hsa-miR-890, hsa-miR-323b-3p, hsa-miR-4491, hsa-miR-548t-5p, hsa-miR-3177-3p, hsa-miR-4667-3p, hsa-miR-1247-3p, hsa-miR-5698, hsa-miR-642b-3p, hsa-miR-4632-3p, hsa-miR-4722-3p, hsa-miR-498-5p, hsa-miR-379-3p, hsa-miR-412-3p, hsa-miR-6786-5p, hsa-miR-4768-5p, hsa-miR-216b-3p, hsa-miR-4773, hsa-miR-6836-5p, hsa-miR-641,
hsa-miR-16-1-3p, hsa-miR-3682-5p, hsa-miR-25-3p, hsa-miR-8485, hsa-miR-575, hsa-miR-4705, hsa-miR-4749-5p, hsa-miR-449a, hsa-miR-2110, hsa-miR-1260b, hsa-miR-367-3p, hsa-miR-448, hsa-miR-6849-3p, hsa-let-7f-2-3p, hsa-miR-545-3p, hsa-miR-4455, hsa-miR-4314, hsa-miR-548as-5p, hsa-miR-3616-5p, hsa-miR-4672, hsa-miR-125b-5p, hsa-miR-6853-3p, hsa-miR-4469, hsa-miR-3919, hsa-miR-4512,
hsa-miR-6505-5p, hsa-miR-3165, hsa-miR-3616-3p, hsa-miR-199b-5p, hsa-miR-568, hsa-miR-548aq-5p, hsa-miR-152-3p, hsa-miR-548ab, hsa-miR-6777-5p, hsa-miR-6833-5p, hsa-miR-4732-5p, hsa-miR-3941, hsa-miR-548at-5p, hsa-miR-6852-5p, hsa-miR-4694-3p, hsa-miR-1272, hsa-miR-7703, hsa-miR-15b-5p, hsa-miR-548ay-3p, hsa-miR-6823-5p, hsa-miR-6855-5p, hsa-miR-744-5p, hsa-miR-5009-3p, hsa-miR-7851-3p, hsa-miR-409-3p,
hsa-miR-548a-3p, hsa-miR-6127, hsa-miR-548t-3p, hsa-miR-5680, hsa-miR-4425, hsa-miR-4793-5p, hsa-miR-6745, hsa-miR-3649, hsa-miR-1238-3p, hsa-miR-302f, hsa-miR-5590-5p, hsa-miR-664a-3p, hsa-miR-525-5p, hsa-miR-567, hsa-miR-6515-5p, hsa-miR-3173-3p, hsa-let-7f-5p, hsa-miR-3943, hsa-miR-422a, hsa-miR-203a-3p, hsa-miR-376a-5p, hsa-miR-33b-5p, hsa-miR-4782-5p, hsa-miR-19a-5p, hsa-miR-18a-3p,
hsa-miR-6077, hsa-miR-6786-3p, hsa-miR-548aj-5p, hsa-miR-1908-5p, hsa-miR-192-3p, hsa-miR-138-5p, hsa-miR-1208, hsa-miR-4635, hsa-miR-6812-5p, hsa-miR-4328, hsa-miR-342-5p, hsa-miR-326, hsa-miR-2115-5p, hsa-miR-4781-3p, hsa-miR-558, hsa-miR-504-3p, hsa-miR-4763-3p, hsa-miR-6878-3p, hsa-miR-6808-5p, hsa-miR-4527, hsa-miR-6891-3p, hsa-miR-487b-3p, hsa-miR-192-5p, hsa-miR-5001-3p, hsa-miR-31-5p,
hsa-miR-4420, hsa-miR-6765-3p, hsa-miR-502-3p, hsa-miR-186-5p, hsa-miR-1972, hsa-miR-4518, hsa-miR-6832-5p, hsa-miR-513c-3p, hsa-miR-2681-5p, hsa-miR-6883-3p, hsa-miR-182-5p, hsa-miR-6754-3p, hsa-miR-125a-3p, hsa-miR-1205, hsa-miR-372-5p, hsa-miR-3662, hsa-miR-4290, hsa-miR-188-5p, hsa-miR-6734-5p, hsa-miR-320c, hsa-miR-511-3p, hsa-miR-495-5p, hsa-miR-6868-5p, hsa-miR-520g-3p, hsa-miR-455-3p,
hsa-miR-1243, hsa-miR-196b-3p, hsa-miR-187-3p, hsa-miR-939-5p, hsa-miR-7109-5p, hsa-miR-221-5p, hsa-miR-4659b-5p, hsa-miR-365b-3p, hsa-miR-4525, hsa-miR-1273h-3p, hsa-miR-573, hsa-miR-4529-5p, hsa-miR-4513, hsa-miR-450a-2-3p, hsa-miR-5682, hsa-miR-3976, hsa-miR-484, hsa-miR-6747-5p, hsa-miR-4774-5p, hsa-miR-513a-3p, hsa-miR-29b-3p, hsa-miR-656-3p, hsa-miR-3189-3p, hsa-miR-4488, hsa-miR-4436b-5p,
hsa-miR-1261, hsa-miR-520e-3p, hsa-miR-4262, hsa-miR-6735-3p, hsa-miR-6843-3p, hsa-miR-4701-3p, hsa-miR-2861, hsa-miR-3663-5p, hsa-miR-5193, hsa-miR-6124, hsa-miR-589-3p, hsa-miR-6795-5p, hsa-miR-3180-5p, hsa-miR-3921, hsa-miR-32-3p, hsa-miR-6728-5p, hsa-miR-4322, hsa-miR-4504, hsa-miR-33a-5p, hsa-miR-6134, hsa-miR-627-3p, hsa-miR-6503-5p, hsa-miR-491-3p, hsa-miR-433-3p, hsa-miR-653-5p,
hsa-miR-378c, hsa-miR-4691-5p, hsa-miR-29c-3p, hsa-miR-4448, hsa-miR-4304, hsa-miR-2115-3p, hsa-miR-3681-3p, hsa-miR-4666a-5p, hsa-miR-1252-5p, hsa-miR-3665, hsa-miR-6744-3p, hsa-miR-132-3p, hsa-miR-655-5p, hsa-miR-8057, hsa-miR-3189-5p, hsa-miR-149-3p, hsa-miR-6802-3p, hsa-miR-519a-5p, hsa-miR-34a-5p, hsa-miR-371b-5p, hsa-miR-562, hsa-miR-3160-5p, hsa-miR-195-5p, hsa-miR-6776-5p, hsa-miR-9-3p,
hsa-miR-7111-3p, hsa-miR-2276-5p, hsa-miR-197-3p, hsa-miR-215-3p, hsa-miR-34a-3p, hsa-miR-5708, hsa-miR-3148, hsa-miR-375-3p, hsa-miR-4703-3p, hsa-miR-4638-3p, hsa-miR-6871-5p, hsa-miR-1911-5p, hsa-miR-3529-5p, hsa-miR-205-5p, hsa-miR-544b, hsa-miR-323a-3p, hsa-miR-3156-5p, hsa-miR-3157-5p, hsa-miR-6855-3p, hsa-miR-487a-3p, hsa-miR-6887-5p, hsa-miR-4772-5p, hsa-miR-8064, hsa-miR-3689a-5p, hsa-miR-6767-3p,
hsa-miR-8063, hsa-miR-4643, hsa-miR-4657, hsa-miR-4760-3p, hsa-miR-7111-5p, hsa-miR-367-5p, hsa-miR-363-5p, hsa-miR-425-3p, hsa-miR-943, hsa-miR-181b-3p, hsa-miR-4495, hsa-miR-299-3p, hsa-miR-3605-5p, hsa-miR-4685-3p, hsa-miR-4478, hsa-miR-548h-5p, hsa-miR-181c-5p, hsa-miR-1468-3p, hsa-miR-5572, hsa-miR-4649-5p, hsa-miR-874-5p, hsa-miR-3648, hsa-miR-8089, hsa-miR-1266-3p, hsa-miR-4688,
hsa-miR-149-5p, hsa-miR-146a-5p, hsa-miR-4666a-3p, hsa-miR-4731-5p, hsa-miR-122b-3p, hsa-miR-4775, hsa-miR-664b-3p, hsa-miR-4717-3p, hsa-miR-30b-3p, hsa-miR-4795-5p, hsa-miR-5589-3p, hsa-miR-6840-5p, hsa-miR-4306, hsa-miR-6739-5p, hsa-miR-6814-5p, hsa-miR-7154-3p, hsa-miR-6789-5p, hsa-miR-486-3p, hsa-miR-587, hsa-miR-6132, hsa-miR-432-5p, hsa-miR-16-2-3p, hsa-miR-3912-5p, hsa-miR-4508, hsa-miR-5196-5p,
hsa-miR-101-5p, hsa-miR-6884-5p, hsa-miR-4678, hsa-miR-502-5p, hsa-miR-548ae-5p, hsa-miR-7107-5p, hsa-miR-100-3p, hsa-miR-6826-3p, hsa-miR-3911, hsa-miR-182-3p, hsa-miR-378e, hsa-miR-640, hsa-miR-4325, hsa-miR-1236-3p, hsa-miR-3936, hsa-miR-4723-3p, hsa-miR-4474-5p, hsa-miR-30a-3p, hsa-miR-6851-5p, hsa-miR-6793-3p, hsa-miR-6862-5p, hsa-miR-4287, hsa-miR-4312, hsa-miR-6847-5p, hsa-miR-4310,
hsa-miR-6893-3p, hsa-miR-675-3p, hsa-miR-613, hsa-miR-548e-3p, hsa-miR-580-5p, hsa-miR-3691-3p, hsa-miR-4251, hsa-miR-4681, hsa-miR-3927-3p, hsa-miR-3650, hsa-miR-521, hsa-miR-4797-3p, hsa-miR-378f, hsa-miR-4728-5p, hsa-miR-1225-3p, hsa-miR-382-3p, hsa-miR-541-5p, hsa-miR-3149, hsa-miR-1913, hsa-miR-145-5p, hsa-miR-4329, hsa-miR-181a-5p, hsa-let-7d-5p, hsa-miR-223-5p, hsa-miR-668-3p,
hsa-miR-1279, hsa-miR-887-5p, hsa-miR-410-5p, hsa-miR-4706, hsa-miR-550a-5p, hsa-miR-1912-3p, hsa-miR-518e-5p, hsa-miR-3196, hsa-miR-371b-3p, hsa-miR-4297, hsa-miR-6738-5p, hsa-miR-1285-5p, hsa-miR-599, hsa-miR-1-3p, hsa-miR-3714, hsa-miR-4424, hsa-miR-520d-3p, hsa-miR-5010-5p, hsa-miR-3202, hsa-miR-3617-5p, hsa-miR-300, hsa-miR-548n, hsa-miR-3529-3p, hsa-miR-6754-5p, hsa-miR-524-5p,
hsa-miR-493-3p, hsa-miR-5590-3p, hsa-miR-1233-5p, hsa-miR-4526, hsa-miR-4778-5p, hsa-miR-873-3p, hsa-miR-3912-3p, hsa-miR-6780b-5p, hsa-miR-378i, hsa-miR-6895-3p, hsa-miR-199a-5p, hsa-miR-6731-5p, hsa-miR-4749-3p, hsa-miR-646, hsa-miR-3622b-3p, hsa-let-7c-3p, hsa-miR-323b-5p, hsa-miR-4699-3p, hsa-miR-1910-3p, hsa-miR-539-5p, hsa-miR-616-5p, hsa-miR-574-5p, hsa-miR-500b-5p, hsa-miR-4725-5p, hsa-miR-6778-5p,
hsa-miR-1298-5p, hsa-miR-27a-5p, hsa-miR-4490, hsa-miR-3191-5p, hsa-miR-140-3p, hsa-miR-298, hsa-miR-221-3p, hsa-miR-3613-5p, hsa-miR-429, hsa-miR-6756-3p, hsa-miR-5089-5p, hsa-miR-7845-5p, hsa-miR-5692a, hsa-miR-3179, hsa-miR-4286, hsa-miR-137-3p, hsa-miR-3674, hsa-miR-519b-3p, hsa-miR-548y, hsa-miR-7152-5p, hsa-miR-4284, hsa-miR-892c-5p, hsa-let-7i-5p, hsa-miR-2467-3p, hsa-miR-6125,
hsa-miR-301b-3p, hsa-miR-6787-3p, hsa-miR-135b-5p, hsa-miR-6769b-5p, hsa-miR-106b-5p, hsa-miR-6795-3p, hsa-miR-1255a, hsa-miR-4318, hsa-miR-495-3p, hsa-miR-1277-5p, hsa-miR-1299, hsa-miR-2278, hsa-miR-4511, hsa-miR-3160-3p, hsa-miR-28-5p, hsa-miR-6129, hsa-miR-5004-5p, hsa-miR-6878-5p, hsa-miR-512-5p, hsa-miR-378a-3p, hsa-miR-6790-3p, hsa-miR-564, hsa-let-7c-5p, hsa-miR-6069, hsa-miR-1305,
hsa-miR-5089-3p, hsa-miR-1255b-2-3p, hsa-miR-450b-5p, hsa-miR-548c-5p, hsa-miR-4260, hsa-miR-19b-3p, hsa-miR-4467, hsa-miR-548aj-3p, hsa-miR-1245b-5p, hsa-miR-574-3p, hsa-miR-485-3p, hsa-miR-3136-5p, hsa-miR-4731-3p, hsa-miR-181d-5p, hsa-miR-548ag, hsa-miR-2116-3p, hsa-miR-4723-5p, hsa-miR-4689, hsa-miR-766-3p, hsa-miR-944, hsa-miR-4662a-3p, hsa-miR-3689e, hsa-miR-6846-3p, hsa-miR-4464, hsa-miR-378h,
hsa-miR-3143, hsa-miR-6845-3p, hsa-miR-301b-5p, hsa-miR-3135a, hsa-miR-6743-5p, hsa-miR-6783-5p, hsa-miR-4259, hsa-miR-4719, hsa-miR-361-5p, hsa-miR-548ah-3p, hsa-miR-3139, hsa-miR-6829-3p, hsa-miR-4796-3p, hsa-miR-651-3p, hsa-miR-1273h-5p, hsa-miR-330-5p, hsa-miR-6734-3p, hsa-miR-496, hsa-miR-1302, hsa-miR-6798-5p, hsa-miR-6835-5p, hsa-miR-9-5p, hsa-miR-544a, hsa-miR-1296-5p, hsa-miR-3170,
hsa-miR-6780a-3p, hsa-miR-5011-5p, hsa-miR-548bb-5p, hsa-miR-4520-3p, hsa-miR-8061, hsa-miR-6089, hsa-miR-196a-3p, hsa-miR-5186, hsa-miR-548aa, hsa-miR-4423-3p, hsa-miR-1255b-5p, hsa-miR-4524b-3p, hsa-miR-1185-1-3p, hsa-miR-6892-3p, hsa-miR-6871-3p, hsa-miR-940, hsa-miR-6789-3p, hsa-miR-30c-1-3p, hsa-miR-6512-3p, hsa-miR-4668-3p, hsa-miR-4261, hsa-miR-548x-3p, hsa-miR-34b-3p, hsa-miR-224-5p, hsa-miR-296-3p,
hsa-miR-939-3p, hsa-miR-548u, hsa-miR-8054, hsa-miR-660-3p, hsa-miR-373-3p, hsa-miR-549a-3p, hsa-miR-891b, hsa-miR-3666, hsa-miR-6791-5p, hsa-miR-6737-5p, hsa-miR-6130, hsa-miR-3689b-5p, hsa-miR-4715-5p, hsa-miR-212-3p, hsa-miR-539-3p, hsa-miR-1267, hsa-miR-5003-5p, hsa-miR-3613-3p, hsa-miR-6891-5p, hsa-miR-4447, hsa-miR-4648, hsa-miR-302c-5p, hsa-miR-8074, hsa-miR-6733-5p, hsa-miR-499b-3p,
hsa-miR-6079, hsa-miR-6749-3p, hsa-miR-3190-5p, hsa-miR-548ah-5p, hsa-miR-4739, hsa-miR-6882-5p, hsa-miR-499a-3p, hsa-miR-548w, hsa-miR-30d-5p, hsa-miR-3130-3p, hsa-miR-6821-3p, hsa-miR-296-5p, hsa-miR-380-5p, hsa-miR-548ar-5p, hsa-miR-148a-3p, hsa-miR-515-3p, hsa-miR-4755-5p, hsa-miR-4514, hsa-miR-877-5p, hsa-miR-6889-5p, hsa-miR-4677-3p, hsa-miR-1182, hsa-miR-493-5p, hsa-miR-492, hsa-miR-4701-5p,
hsa-miR-532-3p, hsa-miR-520f-5p, hsa-miR-6856-5p, hsa-miR-494-3p, hsa-miR-107, hsa-miR-454-5p, hsa-miR-454-3p, hsa-miR-644a, hsa-miR-4727-5p, hsa-miR-4264, hsa-miR-3117-3p, hsa-miR-6499-3p, hsa-miR-4453, hsa-miR-507, hsa-miR-550b-2-5p, hsa-miR-373-5p, hsa-miR-642b-5p, hsa-miR-323a-5p, hsa-miR-410-3p, hsa-miR-512-3p, hsa-miR-466, hsa-miR-193a-3p, hsa-miR-4668-5p, hsa-miR-3169, hsa-miR-3622b-5p,
hsa-miR-151b, hsa-miR-6769a-5p, hsa-miR-4500, hsa-miR-126-3p, hsa-miR-1-5p, hsa-miR-6819-5p, hsa-miR-6736-5p, hsa-miR-29a-3p, hsa-miR-6827-5p, hsa-miR-548ak, hsa-miR-6500-5p, hsa-miR-20b-5p, hsa-miR-3128, hsa-miR-6511a-5p, hsa-miR-99b-5p, hsa-miR-421, hsa-miR-3201, hsa-miR-648, hsa-miR-6840-3p, hsa-miR-4423-5p, hsa-miR-520h, hsa-miR-6742-3p, hsa-miR-629-3p, hsa-let-7a-3p, hsa-miR-5580-3p,
hsa-miR-342-3p, hsa-miR-569, hsa-miR-631, hsa-miR-370-3p, hsa-miR-382-5p, hsa-miR-3147, hsa-miR-380-3p, hsa-miR-200b-3p, hsa-miR-146b-5p, hsa-miR-4735-5p, hsa-miR-4671-3p, hsa-miR-6779-5p, hsa-miR-6826-5p, hsa-miR-5187-5p, hsa-miR-6794-5p, hsa-miR-6764-3p, hsa-let-7b-3p, hsa-miR-7113-3p, hsa-miR-6783-3p, hsa-miR-6727-3p, hsa-miR-29b-1-5p, hsa-miR-935, hsa-miR-7150, hsa-miR-548at-3p, hsa-miR-6870-3p,
hsa-miR-185-3p, hsa-miR-222-5p, hsa-miR-6501-5p, hsa-miR-4736, hsa-miR-21-3p, hsa-miR-4666b, hsa-miR-4517, hsa-miR-30c-2-3p, hsa-miR-324-5p, hsa-miR-485-5p, hsa-miR-6890-3p, hsa-miR-329-5p, hsa-miR-3689a-3p, hsa-miR-1266-5p, hsa-miR-95-3p, hsa-miR-548ap-5p, hsa-miR-1283, hsa-miR-7157-5p, hsa-miR-134-5p, hsa-miR-202-3p, hsa-miR-4270, hsa-miR-423-3p, hsa-miR-3134, hsa-miR-548av-3p, hsa-miR-1293,
hsa-miR-3124-3p, hsa-miR-3689d, hsa-miR-4639-5p, hsa-miR-593-5p, hsa-miR-3659, hsa-miR-7977, hsa-miR-143-5p, hsa-miR-6866-5p, hsa-miR-4292, hsa-miR-92a-3p, hsa-miR-328-5p, hsa-miR-206, hsa-miR-7154-5p, hsa-miR-155-5p, hsa-miR-3185, hsa-miR-654-3p, hsa-miR-548aq-3p, hsa-miR-361-3p, hsa-miR-6869-5p, hsa-miR-3977, hsa-miR-7706, hsa-miR-577, hsa-miR-19b-2-5p, hsa-miR-3622a-5p, hsa-miR-130a-5p,
hsa-miR-374a-3p, hsa-miR-708-5p, hsa-miR-98-5p, hsa-miR-1343-5p, hsa-miR-4783-5p, hsa-miR-23a-3p, hsa-miR-4433a-3p, hsa-miR-362-3p, hsa-miR-138-1-3p, hsa-miR-6859-5p, hsa-miR-497-5p, hsa-miR-5087, hsa-miR-513b-3p, hsa-miR-1976, hsa-miR-26b-3p, hsa-miR-6792-5p, hsa-miR-552-5p, hsa-miR-4707-3p, hsa-miR-297, hsa-miR-138-2-3p, hsa-miR-8080, hsa-miR-4659b-3p, hsa-miR-127-5p, hsa-miR-3127-5p, hsa-miR-7106-5p,
hsa-miR-377-5p, hsa-miR-93-3p, hsa-miR-522-3p, hsa-miR-585-3p, hsa-miR-5586-3p, hsa-miR-1914-3p, hsa-miR-593-3p, hsa-miR-922, hsa-miR-6729-3p, hsa-miR-548ad-5p, hsa-miR-4659a-3p, hsa-miR-1323, hsa-miR-4711-5p, hsa-miR-1304-3p, hsa-miR-519e-5p, hsa-miR-1250-3p, hsa-miR-8072, hsa-miR-196a-5p, hsa-miR-3690, hsa-miR-6834-3p, hsa-miR-764, hsa-miR-4433b-3p, hsa-miR-7161-5p, hsa-miR-371a-3p, hsa-miR-1268a,
hsa-miR-379-5p, hsa-miR-4747-5p, hsa-miR-491-5p, hsa-miR-302c-3p, hsa-miR-876-3p, hsa-miR-5195-3p, hsa-miR-563, hsa-miR-3918, hsa-miR-4282, hsa-miR-548as-3p, hsa-miR-124-5p, hsa-miR-106a-3p, hsa-miR-3161, hsa-miR-3916, hsa-miR-5583-3p, hsa-miR-571, hsa-miR-4680-5p, hsa-miR-6846-5p, hsa-miR-4426, hsa-miR-5190, hsa-miR-29b-2-5p, hsa-miR-3679-3p, hsa-miR-1296-3p, hsa-miR-548j-3p, hsa-miR-203b-3p,
hsa-miR-302d-3p, hsa-miR-6833-3p, hsa-miR-6816-5p, hsa-miR-4683, hsa-miR-6867-3p, hsa-miR-6893-5p, hsa-miR-3119, hsa-miR-8066, hsa-miR-193a-5p, hsa-miR-3126-5p, hsa-miR-217-5p, hsa-miR-4692, hsa-miR-513b-5p, hsa-miR-4776-3p, hsa-miR-4662b, hsa-miR-6514-5p, hsa-miR-5571-3p, hsa-miR-204-3p, hsa-miR-374c-5p, hsa-miR-876-5p, hsa-miR-4698, hsa-miR-518f-5p, hsa-miR-128-3p, hsa-miR-127-3p, hsa-miR-570-5p,
hsa-miR-1200, hsa-miR-1207-5p, hsa-miR-4647, hsa-miR-4729, hsa-miR-3065-5p, hsa-miR-1915-3p, hsa-miR-16-5p, hsa-miR-548ba, hsa-miR-211-3p, hsa-miR-650, hsa-miR-499a-5p, hsa-miR-548x-5p, hsa-miR-5008-5p, hsa-miR-6785-5p, hsa-miR-1303, hsa-miR-3944-5p, hsa-miR-548av-5p, hsa-miR-622, hsa-miR-5702, hsa-miR-4757-3p, hsa-miR-450a-1-3p, hsa-miR-1915-5p, hsa-miR-3156-3p, hsa-miR-4738-5p, hsa-miR-875-3p,
hsa-miR-6873-3p, hsa-miR-4665-5p, hsa-miR-8060, hsa-miR-6770-5p, hsa-miR-223-3p, hsa-miR-5586-5p, hsa-miR-1178-5p, hsa-miR-4696, hsa-miR-100-5p, hsa-miR-494-5p, hsa-miR-486-5p, hsa-miR-877-3p, hsa-miR-30a-5p, hsa-miR-6858-5p, hsa-miR-215-5p, hsa-miR-1271-5p, hsa-let-7a-5p, hsa-miR-15a-5p, hsa-miR-3672, hsa-let-7b-5p, hsa-miR-5706, hsa-miR-3680-3p, hsa-miR-4777-5p, hsa-miR-4742-3p, hsa-miR-526b-3p,
hsa-miR-654-5p, hsa-miR-181b-5p, hsa-miR-653-3p, hsa-miR-4753-5p, hsa-miR-548s, hsa-miR-5197-3p, hsa-miR-3175, hsa-miR-4779, hsa-miR-7114-5p, hsa-miR-6881-3p, hsa-miR-378a-5p, hsa-miR-6887-3p, hsa-miR-3973, hsa-miR-3924, hsa-miR-3180, hsa-miR-451a, hsa-miR-4510, hsa-miR-6888-3p, hsa-miR-3609, hsa-miR-381-3p, hsa-miR-4793-3p, hsa-miR-6816-3p, hsa-miR-8069, hsa-miR-6792-3p, hsa-miR-516b-5p,
hsa-miR-6741-3p, hsa-miR-33a-3p, hsa-miR-143-3p, hsa-miR-548ae-3p, hsa-let-7a-2-3p, hsa-miR-17-3p, hsa-miR-6875-5p, hsa-miR-6838-5p, hsa-miR-32-5p, hsa-miR-937-5p, hsa-miR-183-3p, hsa-miR-142-3p, hsa-miR-1199-3p, hsa-miR-583, hsa-miR-520d-5p, hsa-miR-548b-3p, hsa-miR-515-5p, hsa-miR-506-3p, hsa-miR-299-5p, hsa-miR-4439, hsa-miR-3926, hsa-miR-6884-3p, hsa-miR-6771-3p, hsa-miR-6836-3p, hsa-miR-6848-5p,
hsa-miR-548a-5p, hsa-miR-891a-3p, hsa-miR-199a-3p, hsa-miR-185-5p, hsa-miR-3667-3p, hsa-miR-1292-3p, hsa-miR-142-5p, hsa-miR-3158-5p, hsa-miR-548az-3p, hsa-miR-6778-3p, hsa-miR-7855-5p, hsa-miR-376c-3p, hsa-miR-26a-5p, hsa-miR-514a-5p, hsa-miR-5010-3p, hsa-miR-6769a-3p, hsa-miR-519d-5p, hsa-miR-636, hsa-miR-4789-5p, hsa-miR-3167, hsa-miR-4476, hsa-miR-488-5p, hsa-miR-338-3p, hsa-miR-4276, hsa-miR-301a-5p,
hsa-miR-3907, hsa-miR-98-3p, hsa-miR-4271, hsa-miR-6873-5p, hsa-miR-4761-3p, hsa-miR-4538, hsa-miR-5700, hsa-miR-4762-5p, hsa-miR-129-5p, hsa-miR-8059, hsa-miR-500a-5p, hsa-miR-3689f, hsa-miR-4760-5p, hsa-miR-4746-5p, hsa-miR-548f-5p, hsa-miR-759, hsa-miR-520a-5p, hsa-miR-3153, hsa-miR-3929, hsa-miR-320a-3p, hsa-miR-3652, hsa-miR-6722-3p, hsa-miR-105-5p, hsa-miR-92b-3p, hsa-miR-570-3p,
hsa-miR-4799-5p, hsa-miR-4534, hsa-miR-4279, hsa-miR-6715a-3p, hsa-miR-6736-3p, hsa-miR-3664-3p, hsa-miR-520a-3p, hsa-miR-3975, hsa-miR-3150a-3p, hsa-miR-4802-3p, hsa-miR-3915, hsa-miR-8083, hsa-miR-10b-5p, hsa-miR-183-5p, hsa-miR-4430, hsa-miR-190a-5p, hsa-miR-4700-5p, hsa-miR-4646-5p, hsa-miR-218-2-3p, hsa-miR-3116, hsa-miR-200c-3p, hsa-miR-4693-3p, hsa-miR-676-5p, hsa-miR-6818-5p, hsa-miR-4421,
hsa-miR-1343-3p, hsa-miR-4720-3p, hsa-miR-320d, hsa-miR-519c-3p, hsa-miR-4537, hsa-miR-1228-3p, hsa-miR-8062, hsa-miR-891a-5p, hsa-miR-519e-3p, hsa-miR-4691-3p, hsa-miR-2276-3p, hsa-miR-1287-5p, hsa-miR-513a-5p, hsa-miR-1184, hsa-miR-5683, hsa-miR-136-3p, hsa-miR-670-3p, hsa-miR-4716-3p, hsa-miR-607, hsa-miR-6822-3p, hsa-miR-23c, hsa-miR-211-5p, hsa-miR-200c-5p, hsa-miR-3122, hsa-miR-1909-3p,
hsa-miR-431-5p, hsa-miR-3190-3p, hsa-miR-449b-3p, hsa-miR-8087, hsa-miR-548au-3p, hsa-miR-3180-3p, hsa-miR-4722-5p, hsa-miR-4664-5p, hsa-miR-1244, hsa-miR-4695-5p, hsa-miR-6509-3p, hsa-miR-4735-3p, hsa-miR-130b-3p, hsa-miR-1268b, hsa-miR-3150b-3p, hsa-miR-30e-3p, hsa-miR-181b-2-3p, hsa-miR-374a-5p, hsa-miR-6876-5p, hsa-miR-26b-5p, hsa-miR-1193, hsa-miR-181a-2-3p, hsa-miR-19b-1-5p, hsa-miR-520c-5p, hsa-miR-4253,
hsa-miR-6807-5p, hsa-miR-548aw, hsa-miR-5581-5p, hsa-miR-17-5p, hsa-miR-3125, hsa-miR-216b-5p, hsa-miR-6721-5p, hsa-miR-7112-3p, hsa-miR-154-5p, hsa-miR-4676-5p, hsa-miR-623, hsa-miR-3927-5p, hsa-miR-4786-5p, hsa-miR-3145-5p, hsa-miR-938, hsa-miR-6504-3p, hsa-miR-548ai, hsa-miR-874-3p, hsa-miR-6515-3p, hsa-miR-9500, hsa-miR-6811-3p, hsa-miR-6758-5p, hsa-miR-519b-5p, hsa-miR-624-5p, hsa-miR-505-3p,
hsa-miR-6715b-3p, hsa-miR-7973, hsa-miR-208b-5p, hsa-miR-218-5p, hsa-miR-337-3p, hsa-miR-3960, hsa-miR-582-5p, hsa-miR-301a-3p, hsa-miR-889-3p, hsa-miR-4789-3p, hsa-miR-4483, hsa-miR-1185-5p, hsa-miR-6752-3p, hsa-miR-576-3p, hsa-miR-3135b, hsa-miR-4639-3p, hsa-miR-5587-3p, hsa-miR-1224-3p, hsa-miR-6748-3p, hsa-miR-1908-3p, hsa-miR-4741, hsa-miR-642a-3p, hsa-miR-3689c, hsa-miR-4458, hsa-miR-219b-5p,
hsa-miR-4275, hsa-miR-5094, hsa-miR-4797-5p, hsa-miR-3154, hsa-miR-6513-5p, hsa-miR-4480, hsa-miR-6720-5p, hsa-miR-5000-5p, hsa-miR-6072, hsa-miR-500b-3p, hsa-miR-6507-5p, hsa-miR-6090, hsa-miR-8055, hsa-miR-4791, hsa-miR-6768-3p, hsa-miR-519c-5p, hsa-miR-7151-3p, hsa-miR-5692b, hsa-miR-4650-5p, hsa-miR-483-3p, hsa-miR-4656, hsa-miR-5582-5p, hsa-miR-6810-5p, hsa-miR-146a-3p, hsa-miR-302b-3p,
hsa-miR-6886-3p, hsa-miR-6788-5p, hsa-miR-590-3p, hsa-miR-133a-3p, hsa-miR-7110-3p, hsa-miR-1185-2-3p, hsa-miR-432-3p, hsa-miR-518c-5p, hsa-miR-624-3p, hsa-miR-3120-5p, hsa-miR-6813-3p, hsa-miR-222-3p, hsa-miR-378b, hsa-miR-4258, hsa-miR-6731-3p, hsa-miR-503-3p, hsa-miR-7155-3p, hsa-miR-4269, hsa-miR-4697-3p, hsa-miR-92b-5p, hsa-miR-6765-5p, hsa-miR-5585-3p, hsa-miR-3142, hsa-miR-4772-3p, hsa-miR-6780a-5p,
hsa-miR-4257, hsa-miR-1825, hsa-miR-3937, hsa-miR-4524b-5p, hsa-miR-548an, hsa-miR-3188, hsa-miR-6088, hsa-miR-365a-3p, hsa-miR-4748, hsa-miR-6809-3p, hsa-miR-4471, hsa-miR-3606-3p, hsa-miR-4746-3p, hsa-miR-483-5p, hsa-miR-6770-3p, hsa-miR-550a-3p, hsa-miR-3183, hsa-miR-541-3p, hsa-miR-597-3p, hsa-miR-8068, hsa-miR-1292-5p, hsa-miR-548j-5p, hsa-miR-452-5p, hsa-miR-6791-3p, hsa-miR-6817-3p,
hsa-miR-329-3p, hsa-miR-6777-3p, hsa-miR-718, hsa-miR-6865-3p, hsa-miR-6797-5p, hsa-miR-4758-3p, hsa-miR-4487, hsa-miR-7108-5p, hsa-miR-18b-3p, hsa-miR-7153-5p, hsa-miR-663b, hsa-miR-34c-5p, hsa-miR-302a-5p, hsa-miR-585-5p, hsa-miR-1304-5p, hsa-miR-518d-5p, hsa-miR-5692c, hsa-miR-543, hsa-miR-6888-5p, hsa-miR-4502, hsa-miR-5699-5p, hsa-miR-3187-3p, hsa-miR-374b-5p, hsa-miR-1470, hsa-miR-548az-5p,
hsa-miR-508-5p, hsa-miR-1246, hsa-miR-6769b-3p, hsa-miR-3682-3p, hsa-miR-4441, hsa-miR-548au-5p, hsa-miR-363-3p, hsa-miR-4649-3p, hsa-miR-4528, hsa-miR-6760-3p, hsa-miR-6817-5p, hsa-miR-6715b-5p, hsa-miR-1199-5p, hsa-miR-23b-5p, hsa-miR-765, hsa-miR-3138, hsa-miR-6874-5p, hsa-miR-6768-5p, hsa-miR-451b, hsa-miR-6832-3p, hsa-miR-6877-3p, hsa-miR-193b-3p, hsa-miR-4644, hsa-miR-210-5p, hsa-miR-6516-5p,
hsa-miR-4468, hsa-miR-4524a-5p, hsa-miR-125a-5p, hsa-miR-7847-3p, hsa-miR-548g-3p, hsa-miR-4272
